Gene set: aortic aneurysm
Species: Homo sapiens
Database: Harmonizome dataset GWASdb SNP-Phenotype Associations
Description: An aortic disease that is characterized by an enlargement (dilation) of the aorta to greater than 1.5 times normal size. (Human Disease Ontology, DOID_3627)
Link: http://jjwanglab.org/gwasdb/gwasdb2/gwasdb2/go_trait/HP:0004942
Set type: phenotype
Association: gene-phenotype associations by manual GWAS curation
Measurement: genetic association by data aggregation from genome-wide association and other genetic association studies

Genes (16):
FBN1 LDLR SLC30A8 LRP1 DAB2IP CDKN2B-AS1 TDRD10 MPPED2 GPC6 KCNIP3 RORA IL6R PGR MYT1L ZNF665 BMP4
